Compounds and their targets, Probes & Drugs
Organism: Homo sapiens

MUMBAISTATIN: SLC37A4 (biochemical pActivity 8.3)
S-4048: SLC37A4 (biochemical pActivity 8.61)
vamifeport: SLC40A1 (antagonist; biochemical pActivity 7.64; cellular pActivity 7.09)
PD217596: SLC40A1 (cellular pActivity 5.1)
PD217785: SLC40A1 (cellular pActivity 5.15)
PD217472: SLC40A1 (cellular pActivity 5.19)
PD217741: SLC40A1 (cellular pActivity 5.6)
PD217594: SLC40A1 (cellular pActivity 5.68)
PD218673: SLC40A1 (cellular pActivity 5.74)
PD217901: SLC40A1 (cellular pActivity 5.85)
PD217597: SLC40A1 (cellular pActivity 5.94)
PD217672: SLC40A1 (cellular pActivity 6.0)
PD216900: SLC40A1 (cellular pActivity 6.01)
PD216912: SLC40A1 (cellular pActivity 6.04)
PD217693: SLC40A1 (cellular pActivity 6.06)
PD217671: SLC40A1 (cellular pActivity 6.14)
PD217609: SLC40A1 (cellular pActivity 6.38)
MTHF: SLC46A1 (binding agent)
SULFASALAZINE: SLC46A1 (inhibitor; biochemical pActivity 4.2); BLVRB (biochemical pActivity 6.36)
Prefolic A: SLC46A1 (modulator)
Janagliflozin: SLC5A1 (biochemical pActivity 4.76; cellular pActivity 4.76); SLC5A2 (biochemical pActivity 8.6; cellular pActivity 8.6)
REMOGLIFLOZIN ETABONATE: SLC5A1 (biochemical pActivity 4.86); SLC5A4 (blocker); SLC5A2 (inhibitor; biochemical pActivity 6.81; cellular pActivity 5.6; drug target)
CHEMBL1762505: SLC5A1 (biochemical pActivity 5.05; cellular pActivity 5.2); SLC5A11 (cellular pActivity 5.04); SLC5A2 (cellular pActivity 7.72)
luseogliflozin: SLC5A1 (biochemical pActivity 5.4; cellular pActivity 5.4); SLC5A2 (biochemical pActivity 8.64; cellular pActivity 8.65)
Sergliflozin A: SLC5A1 (biochemical pActivity 5.68; cellular pActivity 5.9); SLC5A2 (biochemical pActivity 8.09; cellular pActivity 8.26)
QCP: SLC5A1 (biochemical pActivity 8.68)
Qcpac: SLC5A1 (biochemical pActivity 8.7)
QSPac: SLC5A1 (biochemical pActivity 9.77)
Pinocembrinchalcone: SLC5A1 (cellular pActivity 4.59); SLC5A2 (cellular pActivity 4.48)
Nothofagin: SLC5A1 (cellular pActivity 4.72); SLC5A2 (cellular pActivity 7.92)
Remogliflozin: SLC5A1 (cellular pActivity 4.78); SLC5A2 (biochemical pActivity 7.88; cellular pActivity 7.08)
CHEMBL1819489: SLC5A1 (cellular pActivity 5.25); SLC5A2 (cellular pActivity 7.96)
Henagliflozin: SLC5A1 (cellular pActivity 5.36); SLC5A2 (inhibitor; cellular pActivity 8.62; drug target)
PD179271: SLC5A1 (cellular pActivity 5.4); SLC5A2 (cellular pActivity 6.3)
PD119108: SLC5A1 (cellular pActivity 5.52); SLC5A2 (cellular pActivity 5.85)
O-spiroketal glucoside: SLC5A1 (cellular pActivity 5.89); SLC5A2 (cellular pActivity 8.19)
HSK0935: SLC5A1 (cellular pActivity 5.96); SLC5A2 (cellular pActivity 8.89)
O-desethyl Dapagliflozin: SLC5A1 (cellular pActivity 6.01); SLC5A2 (cellular pActivity 7.76)
CHEMBL496138: SLC5A1 (cellular pActivity 6.14); SLC5A2 (cellular pActivity 8.32)
KGA-2727: SLC5A1 (cellular pActivity 7.01); SLC5A2 (cellular pActivity 4.87)
